Organism: Homo sapiens
Source: Harmonizome dataset GAD Gene-Disease Associations
Set type: disease
Association: gene-disease associations curated from genetic association studies
Measurement: genetic association by data aggregation from genome-wide association and other genetic association studies

Genes (22):
- ABCA1 (ATP binding cassette subfamily A member 1)
- ACE (angiotensin I converting enzyme)
- ADRB2 (adrenoceptor beta 2)
- ANGPTL3 (angiopoietin like 3)
- APOA5 (apolipoprotein A5)
- APOB (apolipoprotein B)
- APOE (apolipoprotein E)
- CETP (cholesteryl ester transfer protein)
- GALNT2 (polypeptide N-acetylgalactosaminyltransferase 2)
- GCKR (glucokinase regulator)
- HMGCR (3-hydroxy-3-methylglutaryl-CoA reductase)
- LDLR (low density lipoprotein receptor)
- LIPC (lipase C, hepatic type)
- LIPG (lipase G, endothelial type)
- LPL (lipoprotein lipase)
- MLXIPL (MLX interacting protein like)
- MVK (mevalonate kinase)
- NCAN (neurocan)
- PCSK9 (proprotein convertase subtilisin/kexin type 9)
- PLA2G1B (phospholipase A2 group IB)
- SORT1 (sortilin 1)
- TRIB1 (tribbles pseudokinase 1)

Gene list: lipid profiles
disease cluster belonging to disease group metabolic (Genetic Association Database)
